# positive regulation of plasma membrane bounded cell projection assembly

Organism: Homo sapiens
Source: Gene Ontology annotations
Aspect: biological process
Evidence codes: IEA electronic annotation

Any process that activates or increases the frequency, rate or extent of plasma membrane bounded cell projection assembly.

Genes annotated directly (1):
- PLEK2 (pleckstrin 2): involved in, IEA

Further genes annotated to more specific terms (113):
ABI2, ACTR2, ACTR3, AKIRIN1, ANLN, APC, ARAP1, ARHGAP35, ARPC2, AUTS2, AVIL, BBS4, BRK1, C15orf62, CARMIL2, CCDC88A, CCL19, CCL21, CCP110, CCR7, CDC42, CDC42EP1, CDC42EP2, CDC42EP3, CDC42EP4,
CDC42EP5, CEP120, CEP135, CFL1, CLRN1, COBL, CROCC, CSF2, CUL3, CYFIP1, DEF8, DOCK11, DPYSL3, ENTR1, EPS8, EPS8L1, EPS8L2, EPS8L3, F2RL1, FMR1, FNBP1L, FSCN1, FUZ, GPM6A, GSK3B,
HAP1, HRAS, HSP90AA1, HTT, IFT20, IFT88, IL5, KCTD10, KCTD17, KIT, MARK4, MIEN1, MNS1, MSTN, MYO3A, MYO3B, NCKAP1, NDEL1, NEURL1, NLGN1, NRP1, OCLN, P2RX7, P2RY12, PALM,
PFN1, PIK3CA, PIK3R1, PLCE1, PLEKHM1, PLPPR5, PPP1R35, RAB11FIP3, RABL3, RAC1, RAC2, RALA, RAP2A, RAPGEF2, RAPGEF6, RBX1, RHOQ, RIPOR2, SAXO1, SEPTIN7, SEPTIN9, STK26, TAPT1, TENM1, TENM2,
TGFB3, TMEM216, TNF, TNIK, TSLIG3A, TWF2, WASF2, WASHC1, WASL, WNT1, WRAP73, ZMYND10, ZMYND8

Identifier: GO:0120034
Parent terms: is a positive regulation of cell projection organization; is a positive regulation of cellular component biogenesis; is a regulation of plasma membrane bounded cell projection assembly
Regulates: positively regulates plasma membrane bounded cell projection assembly
Child terms with annotated genes: positive regulation of lamellipodium assembly (26); positive regulation of pseudopodium assembly (13); positive regulation of cilium assembly (30); positive regulation of filopodium assembly (27); positive regulation of podosome assembly (4); positive regulation of ruffle assembly (15); positive regulation of microvillus assembly (5); positive regulation of bleb assembly (2); positive regulation of dendritic cell dendrite assembly (1)
